response to stress
Dictyostelium discoideum, Gene Ontology annotations

Any process that results in a change in state or activity of a cell or an organism (in terms of movement, secretion, enzyme production, gene expression, etc.) as a result of a disturbance in organismal or cellular homeostasis, usually, but not necessarily, exogenous (e.g. temperature, humidity, ionizing radiation).

Identifier: GO:0006950
Parent terms: is a response to stimulus
Child terms with annotated genes: response to hypoxia (3); defense response (92); response to osmotic stress (162); response to oxidative stress (67); response to heat (19); response to cold (2); response to wounding (29); negative regulation of translational initiation in response to stress (4); positive regulation of translational initiation in response to stress (1); cellular response to stress (591); response to fluid shear stress (2); response to topologically incorrect protein (32); response to starvation (224); response to nitrosative stress (4); stress response to metal ion (1)
Aspect: biological process
Further genes annotated only to more specific terms: 843
Evidence codes: IBA biological aspect of ancestor; IEA electronic annotation

Genes annotated directly: involved in, IEA (9):
- derl2 (hypothetical protein)
- culC (cullin C)
- DDB_G0270086 (hypothetical protein)
- pyk (phosphoenolpyruvate kinase)
- derl1 (hypothetical protein)
- nxnB (annexin I)
- nxnA (annexin VII)
- DDB_G0288129 (hypothetical protein)
- DDB_G0269882 (hypothetical protein)

Genes annotated directly: involved in, IBA (5):
- DDB_G0272724 (hypothetical protein)
- DDB_G0272720 (hypothetical protein)
- DDB_G0272718 (hypothetical protein)
- DDB_G0272947 (hypothetical protein)
- DDB_G0282221 (hypothetical protein)
